cellular response to sterol
Homo sapiens, Harmonizome dataset GO Biological Process Annotations 2015

Any process that results in a change in state or activity of a cell (in terms of movement, secretion, enzyme production, gene expression, etc.) as a result of a sterol stimulus. (Gene Ontology, GO_0036315)

Link: http://amigo.geneontology.org/amigo/term/GO:0036315
Set type: biological process

Genes (16):
- AACS (acetoacetyl-CoA synthetase)
- ABCA1 (ATP binding cassette subfamily A member 1)
- APOE (apolipoprotein E)
- CYP7A1 (cytochrome P450 family 7 subfamily A member 1)
- DYNAP (dynactin associated protein)
- GPLD1 (glycosylphosphatidylinositol specific phospholipase D1)
- HMGCS1 (3-hydroxy-3-methylglutaryl-CoA synthase 1)
- INHBA (inhibin subunit beta A)
- LRP6 (LDL receptor related protein 6)
- LRP8 (LDL receptor related protein 8)
- MLC1 (modulator of VRAC current 1)
- OSBPL7 (oxysterol binding protein like 7)
- PTCH1 (patched 1)
- RORA (RAR related orphan receptor A)
- RORC (RAR related orphan receptor C)
- SMO (smoothened, frizzled class receptor)
